Set: GENERALIZED EPILEPSY
Species: Homo sapiens
Database: Enrichr library ClinVar 2025
Set type: genes associated with a disease
Resource: https://www.ncbi.nlm.nih.gov/clinvar/

Genes (11):
- DDHD2 (DDHD domain containing 2)
- GABRD (gamma-aminobutyric acid type A receptor subunit delta)
- GABRG2 (gamma-aminobutyric acid type A receptor subunit gamma2)
- GLDC (glycine decarboxylase)
- HCN1 (hyperpolarization activated cyclic nucleotide gated potassium channel 1)
- POLGARF (POLG alternative reading frame)
- RELN (reelin)
- SCN1A (sodium voltage-gated channel alpha subunit 1)
- SCN1B (sodium voltage-gated channel beta subunit 1)
- SCN9A (sodium voltage-gated channel alpha subunit 9)
- STX1B (syntaxin 1B)
